# AAK1 (AP2 associated kinase 1)

Organism: Homo sapiens
Source: KEA3, GTEx.coexp library
Content: genes co-expressed with the kinase across GTEx samples

Co-expressed genes (300):
SYT13, CLVS1, DIRAS2, NSF, TRIM9, YPEL4, PANX2, EIF4E1B, STXBP1, NMNAT2, DPP6, MOAP1, PTPRR, KCNT1, GLRB, GABBR2, TRAPPC6B, FRRS1L, TTBK1, RIMKLA, SLC6A17, INA, RAB39B, STXBP5L, FBLL1,
KIAA0319, DNAJC6, RNFT2, KIF3A, LRRTM2, GPM6A, PSD3, KIAA0513, REEP2, CCDC184, SYN1, C11orf87, ATP2B3, GABRB2, ARHGAP44, GRIA2, RIMS1, KCNA2, KLC1, MAGEE1, BRSK1, TMEM151B, PHYHIP, CACNA1B, GAP43,
GDAP1L1, KCTD8, R3HDM1, CLSTN3, MAP2K4, IGSF21, APBB1, FAM171A2, RALYL, CALM1, NOS1AP, GABRB3, CADPS, ERC2, CTXN2, SYN2, FBXO41, NDST3, RTN4R, ATP6V0A1, HECW1, SYNGR3, CACNG7, TTC7B, OPCML,
EFR3B, MTMR7, SLC12A5, ADGRL1, PDZD4, NAP1L2, WDR7, CRTC1, NAP1L3, LRRTM3, RGS7, GRM1, MAP1A, HTR5A-AS1, PRKAR1B, FAM241B, MAP7D2, DLGAP1, DOCK3, PREPL, SEPTIN3, AMPH, BSN, CCSAP, LINC01963,
CDH22, ENO2, IQSEC2, SRGAP3, SAMD14, MYT1L, CELF4, FSD1, AMER3, CSMD1, CDK5R1, ATP1A3, CEP15, SYT1, MAPK9, CA10, SLC17A7, NAPB, RIT2, GABRA1, TMEM59L, CELF5, OLFM3, SCN8A, DPF1,
PRKCZ, MIR124-2HG, JPH4, KCNA1, DYNC1I1, RHBDL1, KCNIP4, CDH10, ANKRD34C-AS1, RUNDC3A, KNDC1, RTN1, TRIM37, GNG3, RAB6B, LRFN2, FAIM2, NPM2, B4GALNT1, MAP1B, STX1B, ATP6V1G2, STMN2, RIPPLY2, TCEAL6,
CNTNAP1, GDPD1, CDH18, CLEC2L, SEZ6L, ATP2B2, TSPYL4, NDRG4, PRKACB, MAPK8IP2, SPTBN4, KLC2, PACSIN1, GPRASP3, SRRM4, CAMTA1, VAMP2, BRINP1, CACNB4, SVOP, SCAMP5, TSPYL1, ABCG4, KCNQ2, SLC4A10,
PGBD5, ANK2, LRRC4, UNC13A, FAM234B, GOLGA7B, RIMS3, CEND1, AMIGO1, GDI1, MLLT11, ATCAY, LZTS3, TTC9B, SYNJ1, KIF5C, PI4KA, DGCR5, CPLX2, CLVS2, KCNJ9, ATP9A, CNKSR2, CACNG2, ATP6V0E2,
RTN3, SNCB, KIF1A, ZDHHC22, ACTL6B, DNM1, NECAP1, MAGEE2, SCN2A, SPOCK2, FAM120A2P, AP3B2, GPR137C, CLIP3, ADCY1, CALHM1, GRIA4, CPNE9, SNAP25, MAPT, ELAVL3, PAK5, GRIN1, MYO5A, PCLO,
ELAVL4, RASGRF1, SV2A, RAPGEF4-AS1, UNC5A, CLSTN1, CA11, STMN3, SULT4A1, GRIN2A, RAB15, PPP2R5B, KIF3C, DNM3, IQSEC3, FRMPD4, VSNL1, TRIM46, NDRG3, PPP1R3F, SCN1A, CALM3, YWHAG, SH3GL2, GDAP1,
PRRT1, LHFPL4, APBA2, NYAP1, KIAA1549L, BEND6, ADAM22, CHRNB2, IGLON5, NOL4, ADD2, PPM1H, SYT3, APBA1, SNAP91, LINC02389, PABPC1L2A, GPRIN1, SYP, RPH3A, CASKIN1, SV2B, HPCAL4, GPR162, DLG4,
TMEM132E-DT, SLC35F3, ARK2C, CAMK2B, FAM131B, ADGRB3, GPR158, SCN2B, FBXO44, AGAP2, SMIM13, ASIC2, RAB3A, ACSL6, KRT222, PABPC1L2B, HTR5A, STX1A, UNC80, TAGLN3, ARHGDIG, PNMA8A, SNAP25-AS1, GABRG2, SYNGR1
